Disease: Rod-Cone Dystrophy
Species: Homo sapiens
Database: DisGeNET, all sources
UMLS: C4551714
Class: Disease or Syndrome

Score 0.3 or more (1):
RP1

Score 0.1 to 0.3 (157):
ABCA4, CRX, PROM1, RPGR, CERKL, RPE65, CRB1, AIPL1, KIZ, CDHR1, CFAP418, EYS, PRPH2, TULP1, MERTK, ARL3, BBS2, CFAP410, GUCA1B, MYO7A, PDE6A, PDE6B, RHO, USH2A, SDCCAG8,
ARL2BP, WHRN, CC2D2A, CEP290, REEP6, PCARE, ACOX1, AHR, BBS1, BBS4, BCS1L, CA4, CLN3, CNGB1, CNGA1, CTSD, FDXR, GATA3, GGCX, GUCY2D, HMX1, HSPD1, IDH3B, IMPDH1, KIF5A,
MAK, MT-ATP6, MT-ND1, MT-ND2, MT-ND3, MT-ND4, MT-ND5, MT-ND6, MT-TK, MT-TL1, MT-TV, MT-TW, NDUFA9, NEK2, NPHP1, NRL, PDE6G, PEX1, PEX6, PEX7, PEX10, PEX12, PEX13, PEX14, PHYH,
PMM2, PEX19, PEX2, PEX5, RBP3, RGR, ROM1, RP9, RP2, SAG, ATXN2, SLC35A2, CLRN1, BEST1, MAPKAPK3, AP3B2, MKKS, OFD1, PEX3, PEX11B, PRPF4, PRPF3, LRAT, PEX16, IQCB1,
IFT140, DHX38, NR2E3, USH1C, TOPORS, CWC27, CIB2, PRPF8, IFT27, SNRNP200, POGZ, EXOSC2, PRPF6, FSCN2, SH2B1, ABHD12, PRPF31, IFT54, IFT172, COQ2, BBS9, FLVCR1, IMPG2, MKS1, PPP2R3C,
BBS7, PEX26, KLHL7, SLC7A14, WDR19, CDH23, SEMA4A, PCDH15, CCDC28B, SRD5A3, BBS10, ZNF408, DHDDS, PDZD7, PANK2, IFT74, MFRP, ADGRV1, ARL6, FAM161A, TMEM67, BBIP1, C1QTNF5, TTC8, USH1G,
BBS5, ZNF513, HGSNAT, CLDN19, BBS12, NPHP4, PRCD

Score below 0.1, mostly text-mined (36):
- GUCA1A (guanylate cyclase activator 1A)
- RPGRIP1 (RPGR interacting protein 1)
- RIMS1 (regulating synaptic membrane exocytosis 1)
- CNGA3 (cyclic nucleotide gated channel subunit alpha 3)
- ATXN7 (ataxin 7)
- ADAM9 (ADAM metallopeptidase domain 9)
- RAB28 (RAB28, member RAS oncogene family)
- RDH12 (retinol dehydrogenase 12)
- PRPH (peripherin)
- TST (thiosulfate sulfurtransferase)
- ALMS1 (ALMS1 centrosome and basal body associated protein)
- CEP250 (centrosomal protein 250)
- SPATA7 (spermatogenesis associated 7)
- NMNAT1 (nicotinamide nucleotide adenylyltransferase 1)
- PITPNM3 (PITPNM family member 3)
- ACTB (actin beta)
- GUCY2D (guanylate cyclase 2D, retinal)
- CACNA1F (calcium voltage-gated channel subunit alpha1 F)
- CLTA (clathrin light chain A)
- GNAT1 (G protein subunit alpha transducin 1)
- GUCA2A (guanylate cyclase activator 2A)
- PTPRC (protein tyrosine phosphatase receptor type C)
- RANGAP1 (Ran GTPase activating protein 1)
- ELOVL4 (ELOVL fatty acid elongase 4)
- TULP2 (TUB like protein 2)
- UNC119 (unc-119 lipid binding chaperone)
- ABCG2 (ATP binding cassette subfamily G member 2 (JR blood group))
- CNNM4 (cyclin and CBS domain divalent metal cation transport mediator 4)
- CORD8 (cone rod dystrophy 8)
- AHI1 (Abelson helper integration site 1)
- MAP9 (microtubule associated protein 9)
- NRG4 (neuregulin 4)
- LCA5 (lebercilin LCA5)
- ADAMTS18 (ADAM metallopeptidase with thrombospondin type 1 motif 18)
- MFSD8 (major facilitator superfamily domain containing 8)
- POC1B (POC1 centriolar protein B)
